# lipid transport across blood-brain barrier (GO:1990379)

Organism: Homo sapiens
Source: miEAA, GO Annotations indirect mature

microRNAs (192):
hsa-miR-1-3p, hsa-miR-103a-2-5p, hsa-miR-106a-5p, hsa-miR-106b-5p, hsa-miR-1224-3p, hsa-miR-1233-5p, hsa-miR-1234-3p, hsa-miR-1249-5p, hsa-miR-125a-3p, hsa-miR-1260a, hsa-miR-1260b, hsa-miR-1273h-5p, hsa-miR-1321, hsa-miR-149-3p, hsa-miR-150-5p, hsa-miR-155-5p, hsa-miR-16-5p, hsa-miR-17-5p, hsa-miR-1827, hsa-miR-185-3p, hsa-miR-186-3p, hsa-miR-18a-3p, hsa-miR-1910-3p, hsa-miR-1913, hsa-miR-193b-5p,
hsa-miR-199a-5p, hsa-miR-19a-3p, hsa-miR-19b-3p, hsa-miR-20a-5p, hsa-miR-20b-5p, hsa-miR-23a-3p, hsa-miR-2467-3p, hsa-miR-26b-5p, hsa-miR-302a-3p, hsa-miR-302b-3p, hsa-miR-302c-3p, hsa-miR-302d-3p, hsa-miR-302e, hsa-miR-30b-3p, hsa-miR-30d-5p, hsa-miR-3116, hsa-miR-3121-5p, hsa-miR-3151-5p, hsa-miR-3170, hsa-miR-3183, hsa-miR-3187-3p, hsa-miR-3190-5p, hsa-miR-3191-5p, hsa-miR-324-3p, hsa-miR-326,
hsa-miR-330-5p, hsa-miR-335-5p, hsa-miR-340-3p, hsa-miR-3612, hsa-miR-3614-5p, hsa-miR-3664-3p, hsa-miR-3680-5p, hsa-miR-3689a-3p, hsa-miR-3689b-3p, hsa-miR-3689c, hsa-miR-372-3p, hsa-miR-373-3p, hsa-miR-377-5p, hsa-miR-3929, hsa-miR-3934-5p, hsa-miR-3937, hsa-miR-3977, hsa-miR-4252, hsa-miR-4257, hsa-miR-4271, hsa-miR-4283, hsa-miR-4433a-3p, hsa-miR-4438, hsa-miR-4478, hsa-miR-448,
hsa-miR-4489, hsa-miR-4492, hsa-miR-4495, hsa-miR-4498, hsa-miR-449b-3p, hsa-miR-4505, hsa-miR-4510, hsa-miR-4529-5p, hsa-miR-4537, hsa-miR-455-3p, hsa-miR-455-5p, hsa-miR-4684-5p, hsa-miR-4691-3p, hsa-miR-4695-5p, hsa-miR-4707-3p, hsa-miR-4711-5p, hsa-miR-4723-3p, hsa-miR-4725-3p, hsa-miR-4728-5p, hsa-miR-4731-5p, hsa-miR-4739, hsa-miR-4740-3p, hsa-miR-4746-3p, hsa-miR-4747-5p, hsa-miR-4756-5p,
hsa-miR-4768-3p, hsa-miR-4779, hsa-miR-4793-3p, hsa-miR-4798-3p, hsa-miR-485-5p, hsa-miR-5001-5p, hsa-miR-5004-5p, hsa-miR-508-5p, hsa-miR-5089-5p, hsa-miR-510-5p, hsa-miR-512-3p, hsa-miR-512-5p, hsa-miR-5186, hsa-miR-518c-5p, hsa-miR-5196-5p, hsa-miR-519d-3p, hsa-miR-520a-3p, hsa-miR-520b-3p, hsa-miR-520c-3p, hsa-miR-520d-3p, hsa-miR-520e-3p, hsa-miR-520g-3p, hsa-miR-520h, hsa-miR-526b-3p, hsa-miR-552-3p,
hsa-miR-5589-5p, hsa-miR-5690, hsa-miR-5694, hsa-miR-5787, hsa-miR-6086, hsa-miR-6127, hsa-miR-6129, hsa-miR-6130, hsa-miR-6133, hsa-miR-6134, hsa-miR-619-5p, hsa-miR-6499-3p, hsa-miR-650, hsa-miR-6500-3p, hsa-miR-6506-5p, hsa-miR-6511a-3p, hsa-miR-6511a-5p, hsa-miR-6511b-3p, hsa-miR-6515-5p, hsa-miR-6516-3p, hsa-miR-6516-5p, hsa-miR-661, hsa-miR-665, hsa-miR-6715a-3p, hsa-miR-6715b-3p,
hsa-miR-6729-3p, hsa-miR-6764-3p, hsa-miR-6769b-3p, hsa-miR-6771-3p, hsa-miR-6778-3p, hsa-miR-6778-5p, hsa-miR-6779-5p, hsa-miR-6780a-5p, hsa-miR-6780b-5p, hsa-miR-6783-5p, hsa-miR-6785-5p, hsa-miR-6797-5p, hsa-miR-6799-5p, hsa-miR-6807-5p, hsa-miR-6817-3p, hsa-miR-6824-3p, hsa-miR-6827-3p, hsa-miR-6840-3p, hsa-miR-6855-5p, hsa-miR-6872-3p, hsa-miR-6872-5p, hsa-miR-6883-5p, hsa-miR-6884-5p, hsa-miR-6885-3p, hsa-miR-6892-3p,
hsa-miR-6894-5p, hsa-miR-7106-5p, hsa-miR-7107-5p, hsa-miR-7151-3p, hsa-miR-7154-3p, hsa-miR-7155-5p, hsa-miR-7160-5p, hsa-miR-7162-3p, hsa-miR-762, hsa-miR-764, hsa-miR-7703, hsa-miR-7854-3p, hsa-miR-7977, hsa-miR-8064, hsa-miR-8485, hsa-miR-92a-2-5p, hsa-miR-93-5p
